Organism: Homo sapiens
Source: miEAA, GO Annotations indirect mature

microRNAs (213):
hsa-miR-6742-5p, hsa-miR-625-3p, hsa-miR-3151-5p, hsa-miR-491-5p, hsa-miR-3124-3p, hsa-miR-548t-5p, hsa-miR-3689d, hsa-miR-380-3p, hsa-miR-4495, hsa-miR-4434, hsa-miR-6130, hsa-miR-301b-3p, hsa-miR-4733-3p, hsa-miR-6129, hsa-miR-548e-3p, hsa-miR-548aa, hsa-miR-4739, hsa-miR-6127, hsa-miR-379-3p, hsa-miR-3916, hsa-miR-15b-5p, hsa-miR-5705, hsa-miR-3646, hsa-miR-1264, hsa-miR-4268,
hsa-miR-4510, hsa-miR-6882-5p, hsa-miR-130b-3p, hsa-miR-371b-3p, hsa-miR-210-3p, hsa-miR-3928-3p, hsa-miR-125a-3p, hsa-miR-6859-5p, hsa-miR-3934-5p, hsa-miR-3165, hsa-miR-6764-5p, hsa-miR-335-5p, hsa-miR-185-5p, hsa-miR-3175, hsa-miR-4447, hsa-miR-197-3p, hsa-miR-6796-5p, hsa-miR-548az-5p, hsa-miR-8056, hsa-miR-145-5p, hsa-miR-6806-3p, hsa-miR-148b-3p, hsa-miR-4264, hsa-miR-548ar-3p, hsa-miR-450a-1-3p,
hsa-miR-26b-5p, hsa-miR-4797-3p, hsa-miR-545-5p, hsa-miR-4476, hsa-miR-5006-3p, hsa-miR-548l, hsa-miR-4796-3p, hsa-miR-1909-3p, hsa-miR-186-5p, hsa-miR-5690, hsa-miR-6760-5p, hsa-miR-1252-3p, hsa-miR-6825-5p, hsa-miR-18a-3p, hsa-miR-4689, hsa-miR-4295, hsa-miR-197-5p, hsa-miR-6513-5p, hsa-miR-759, hsa-miR-4728-5p, hsa-miR-5011-5p, hsa-miR-152-3p, hsa-miR-9500, hsa-miR-5000-5p, hsa-miR-764,
hsa-miR-1270, hsa-miR-6507-5p, hsa-miR-3613-3p, hsa-miR-6132, hsa-miR-297, hsa-miR-4644, hsa-miR-5571-5p, hsa-miR-5579-5p, hsa-miR-1249-5p, hsa-miR-653-5p, hsa-miR-3122, hsa-miR-548ap-3p, hsa-miR-6077, hsa-miR-1915-3p, hsa-miR-342-3p, hsa-miR-4784, hsa-miR-5190, hsa-miR-532-5p, hsa-miR-6740-5p, hsa-miR-3150a-3p, hsa-miR-4306, hsa-miR-18b-3p, hsa-miR-3125, hsa-miR-892b, hsa-miR-450b-3p,
hsa-miR-4797-5p, hsa-miR-4307, hsa-miR-4770, hsa-miR-130a-3p, hsa-miR-548t-3p, hsa-miR-548f-3p, hsa-miR-6722-3p, hsa-miR-138-1-3p, hsa-miR-4708-5p, hsa-miR-1913, hsa-miR-410-3p, hsa-miR-454-3p, hsa-miR-4328, hsa-miR-587, hsa-miR-4464, hsa-miR-3925-5p, hsa-miR-3666, hsa-miR-193b-3p, hsa-miR-499a-3p, hsa-miR-204-5p, hsa-miR-7108-3p, hsa-miR-1229-3p, hsa-miR-411-3p, hsa-miR-6876-5p, hsa-miR-499b-3p,
hsa-miR-6851-5p, hsa-miR-16-2-3p, hsa-miR-1343-5p, hsa-miR-375-3p, hsa-miR-3162-5p, hsa-miR-4446-5p, hsa-miR-4758-5p, hsa-miR-491-3p, hsa-miR-4748, hsa-miR-6133, hsa-miR-6830-3p, hsa-miR-3157-3p, hsa-miR-1226-3p, hsa-miR-3150b-3p, hsa-miR-5703, hsa-miR-6763-5p, hsa-miR-6811-5p, hsa-miR-4719, hsa-miR-6797-5p, hsa-miR-6088, hsa-miR-1909-5p, hsa-miR-126-3p, hsa-miR-1238-5p, hsa-miR-4531, hsa-miR-510-3p,
hsa-miR-3176, hsa-miR-7977, hsa-miR-548az-3p, hsa-miR-4633-5p, hsa-miR-3913-5p, hsa-miR-4755-5p, hsa-miR-6511b-5p, hsa-miR-616-3p, hsa-miR-7-5p, hsa-miR-190a-3p, hsa-miR-6799-5p, hsa-miR-323b-3p, hsa-miR-567, hsa-miR-7110-5p, hsa-miR-124-3p, hsa-miR-106a-3p, hsa-miR-5580-3p, hsa-miR-301a-3p, hsa-miR-6883-5p, hsa-miR-769-3p, hsa-miR-6083, hsa-miR-4726-3p, hsa-miR-5582-3p, hsa-miR-584-5p, hsa-miR-939-5p,
hsa-miR-3119, hsa-miR-1277-5p, hsa-miR-5089-5p, hsa-miR-148a-3p, hsa-miR-4756-5p, hsa-miR-623, hsa-miR-1224-5p, hsa-miR-1321, hsa-miR-3915, hsa-miR-211-5p, hsa-miR-3190-3p, hsa-miR-6836-5p, hsa-miR-3922-3p, hsa-miR-6785-5p, hsa-miR-331-3p, hsa-miR-6728-5p, hsa-miR-195-5p, hsa-miR-195-3p, hsa-miR-143-3p, hsa-miR-4773, hsa-miR-501-5p, hsa-miR-542-3p, hsa-miR-3928-5p, hsa-miR-4472, hsa-miR-203a-3p,
hsa-miR-6858-5p, hsa-miR-887-5p, hsa-miR-563, hsa-miR-548a-3p, hsa-miR-149-3p, hsa-miR-324-3p, hsa-miR-29c-3p, hsa-miR-17-5p, hsa-miR-380-5p, hsa-miR-4516, hsa-miR-140-5p, hsa-miR-193a-3p, hsa-miR-583

microRNA set: insulin-like growth factor II binding (GO:0031995)
